Cell type: Spindle cell, Cochlea
Species: Mus musculus
Database: CellMarker 2.0
Papers: A cell-type-specific atlas of the inner ear transcriptional response to acoustic trauma. Cell reports 2021 (PMID 34592158)
Tissue: Cochlea
Condition: normal

Marker genes (3):
- P2rx2 (purinergic receptor P2X, ligand-gated ion channel, 2): experiment (PMID 34592158)
- Cldn9 (claudin 9): experiment (PMID 34592158)
- Kcnj16 (potassium inwardly-rectifying channel, subfamily J, member 16): experiment (PMID 34592158)
